Disease: Oliver-McFarlane syndrome
Species: Drosophila melanogaster
Database: Alliance of Genome Resources disease annotations
Description: A syndrome characterized by trichomegaly, severe chorioretinal atrophy and multiple pituitary hormone deficiencies that has material basis in homozygous or compound heterozygous mutation in PNPLA6 on 19p13.2.
Identifier: DOID:0111271
Synonyms: congenital trichomegaly, pigmentary retinal degeneration, and short stature; long eyelashes-intellectual disability syndrome; long eyelashes, mental retardation; long eyelashes with mental retardation; OMCS; trichomegaly, pigmentary retina degeneration, dwarfism
Parent terms: is a autosomal recessive disease; is a ptosis; is a retinitis pigmentosa; is a intellectual disability; is a syndrome; is a hypertrichosis; is a Dwarfism; is a Developmental Disabilities
Evidence codes: IEA electronic annotation

Associated genes (1):
- sws (swiss cheese): implicated, CEA (sws<1>|M{UAS-hPNPLA6.L524P}unspecified) PMID:31780887; CEA (sws<1>|M{UAS-hPNPLA6.R1099Q}unspecified) PMID:31780887 | implicated via orthology, IEA based on PNPLA6 (Hsa)
